Organism: Homo sapiens
Source: miEAA, NPInter mature

microRNAs (51):
- hsa-miR-382-5p
- hsa-miR-454-3p
- hsa-miR-145-3p
- hsa-miR-302a-3p
- hsa-miR-410-3p
- hsa-miR-487a-3p
- hsa-miR-301a-3p
- hsa-miR-320b
- hsa-miR-372-3p
- hsa-miR-520d-5p
- hsa-miR-374a-3p
- hsa-miR-373-3p
- hsa-miR-375-3p
- hsa-miR-4676-3p
- hsa-miR-223-3p
- hsa-miR-141-3p
- hsa-miR-129-5p
- hsa-miR-4429
- hsa-miR-409-5p
- hsa-miR-520b-3p
- hsa-miR-129-2-3p
- hsa-miR-520a-5p
- hsa-miR-136-3p
- hsa-miR-452-3p
- hsa-miR-320c
- hsa-miR-520c-3p
- hsa-miR-200a-5p
- hsa-miR-520f-3p
- hsa-miR-106a-3p
- hsa-miR-320d
- hsa-miR-296-3p
- hsa-miR-613
- hsa-miR-376b-3p
- hsa-miR-302b-3p
- hsa-miR-216a-3p
- hsa-miR-376a-3p
- hsa-miR-154-3p
- hsa-miR-139-3p
- hsa-miR-892c-3p
- hsa-miR-20b-3p
- hsa-miR-361-3p
- hsa-miR-106b-3p
- hsa-miR-379-3p
- hsa-miR-5195-3p
- hsa-miR-7-2-3p
- hsa-miR-302d-3p
- hsa-miR-1306-3p
- hsa-miR-520e-3p
- hsa-miR-302e
- hsa-miR-130a-3p
- hsa-miR-130b-3p

microRNA set: NONHSAG004029
